# 11-cis retinal binding

Organism: Mus musculus
Source: Gene Ontology annotations
Aspect: molecular function
Evidence codes: IDA direct assay; IEA electronic annotation; IMP mutant phenotype; ISO sequence orthology; ISS sequence or structural similarity

Binding to 11-cis retinal, an isomer of retinal that plays an important role in the visual process in most vertebrates. 11-cis retinal combines with opsin in the rods (scotopsin) to form rhodopsin or visual purple. Retinal is one of the three compounds that makes up vitamin A.

Genes annotated directly (6):
- Abca4 (ATP-binding cassette, sub-family A member 4): enables, ISS; IEA; ISO
- Opn3 (opsin 3): enables, ISS; IEA; ISO
- Opn4 (opsin 4 (melanopsin)): enables, ISS; IEA; ISO
- Opn5 (opsin 5): enables, IMP PMID:22043319; IDA PMID:24403072; IEA; ISO
- Rho (rhodopsin): enables, ISS
- Rlbp1 (retinaldehyde binding protein 1): enables, IDA PMID:9326942

Identifier: GO:0005502
Synonyms: 11-cis retinaldehyde binding
Parent terms: is a retinal binding
